Gene set: immunoreactive
Species: Homo sapiens
Database: Harmonizome dataset GeneRIF Biological Term Annotations
Set type: biological term
Association: gene-biological term associations from literature-supported statements describing functions of genes
Measurement: association by literature curation

Genes (84):
- ADAM12 (ADAM metallopeptidase domain 12)
- ADIPOQ (adiponectin, C1Q and collagen domain containing)
- AIF1 (allograft inflammatory factor 1)
- ANTXR1 (ANTXR cell adhesion molecule 1)
- APOD (apolipoprotein D)
- APP (amyloid beta precursor protein)
- AQP8 (aquaporin 8)
- ARRB1 (arrestin beta 1)
- BCL2 (BCL2 apoptosis regulator)
- BDNF (brain derived neurotrophic factor)
- CALCA (calcitonin related polypeptide alpha)
- CAPN1 (calpain 1)
- CHGA (chromogranin A)
- CHGB (chromogranin B)
- COMT (catechol-O-methyltransferase)
- CRH (corticotropin releasing hormone)
- CTSG (cathepsin G)
- CTSL (cathepsin L)
- CXCL10 (C-X-C motif chemokine ligand 10)
- CYP2J2 (cytochrome P450 family 2 subfamily J member 2)
- DLAT (dihydrolipoamide S-acetyltransferase)
- DST (dystonin)
- EDN1 (endothelin 1)
- EEF1A1 (eukaryotic translation elongation factor 1 alpha 1)
- EIF2AK2 (eukaryotic translation initiation factor 2 alpha kinase 2)
- EMD (emerin)
- FGFR1 (fibroblast growth factor receptor 1)
- FGFR2 (fibroblast growth factor receptor 2)
- FGFR3 (fibroblast growth factor receptor 3)
- FGFR4 (fibroblast growth factor receptor 4)
- FLT1 (fms related receptor tyrosine kinase 1)
- GJA1 (gap junction protein alpha 1)
- GNG2 (G protein subunit gamma 2)
- GRN (granulin precursor)
- HIF1A (hypoxia inducible factor 1 subunit alpha)
- HPCAL1 (hippocalcin like 1)
- ICAM1 (intercellular adhesion molecule 1)
- IGF1 (insulin like growth factor 1)
- IL11 (interleukin 11)
- ILK (integrin linked kinase)
- INSL3 (insulin like 3)
- JUP (junction plakoglobin)
- KDR (kinase insert domain receptor)
- KIT (KIT proto-oncogene, receptor tyrosine kinase)
- KLK3 (kallikrein related peptidase 3)
- LMNA (lamin A/C)
- LOC643387
- MCL1 (MCL1 apoptosis regulator, BCL2 family member)
- MMP2 (matrix metallopeptidase 2)
- MMP9 (matrix metallopeptidase 9)
- MVP (major vault protein)
- NES (nestin)
- NTNG2 (netrin G2)
- NTRK2 (neurotrophic receptor tyrosine kinase 2)
- OXTR (oxytocin receptor)
- PANX3 (pannexin 3)
- PARP1 (poly(ADP-ribose) polymerase 1)
- PCDH11X (protocadherin 11 X-linked)
- PCDH11Y (protocadherin 11 Y-linked)
- PDYN (prodynorphin)
- PREP (prolyl endopeptidase)
- PRSS1 (serine protease 1)
- PVALB (parvalbumin)
- RBP4 (retinol binding protein 4)
- SCG2 (secretogranin II)
- SCN9A (sodium voltage-gated channel alpha subunit 9)
- SFN (stratifin)
- SNAI1 (snail family transcriptional repressor 1)
- SNCA (synuclein alpha)
- SOX2 (SRY-box transcription factor 2)
- SQSTM1 (sequestosome 1)
- STAT3 (signal transducer and activator of transcription 3)
- TARDBP (TAR DNA binding protein)
- TH (tyrosine hydroxylase)
- TIMP1 (TIMP metallopeptidase inhibitor 1)
- TIMP2 (TIMP metallopeptidase inhibitor 2)
- TNNT2 (troponin T2, cardiac type)
- TPSAB1 (tryptase alpha/beta 1)
- TRPM8 (transient receptor potential cation channel subfamily M member 8)
- TRPV1 (transient receptor potential cation channel subfamily V member 1)
- TRPV2 (transient receptor potential cation channel subfamily V member 2)
- UCHL1 (ubiquitin C-terminal hydrolase L1)
- UTS2R (urotensin 2 receptor)
- VEGFA (vascular endothelial growth factor A)
